Organism: Homo sapiens
Source: Human Phenotype Ontology gene annotations

Genes with this phenotype in their diseases (3):
- SMCHD1 (structural maintenance of chromosomes flexible hinge domain containing 1): Hyposmia-nasal and ocular hypoplasia-hypogonadotropic hypogonadism syndrome (ORPHA:2250, very frequent)
- PRRX1 (paired related homeobox 1): Agnathia-holoprosencephaly-situs inversus syndrome (ORPHA:990, very frequent)
- OTX2 (orthodenticle homeobox 2): Agnathia-holoprosencephaly-situs inversus syndrome (ORPHA:990, very frequent)

Phenotype: Absent nares
The nostrils (the paired channels of the nose) are not present.
Identifier: HP:0100596
Synonyms: Abouphalia; Aplasia of the nares; Missing nostrils
Parent terms: is a Abnormal nostril morphology
